# Myeloid cell, Nose

Organism: Homo sapiens
Source: CellMarker 2.0
Tissue: Nose
Condition: normal

Marker genes (1):
- LYZ (lysozyme): experiment (PMID 35418991)

Cell Ontology: CL:0000763
Papers: The 19 identified clusters belonged to the following major cell subtypes as identified by signature genes (Figures 2C–M): seven T-cell clusters (CD3D+; TC1–TC6 and regulatory T cells (Treg); Figures 2C, D), two natural killer cell clusters (NCAM-1+ and KLRD1+; NK1-2; Figures 2C–F), innate lymphoid cells type 2 (IL7R+/CD3D−; ILC2; Figure 2C), B cells (CD79A+; BC; Figures 2C, G), proliferating lymphocytes (MKI67+; proLy; Figures 2C, H),. Frontiers in immunology 2022 (PMID 35418991)
